response to hydrogen peroxide (GO:0042542)
Drosophila melanogaster, FlyEnrichr library GO Biological Process GeneRIF Predicted zscore

Set type: genes predicted for the term from their co-expression with genes already linked to it

Genes (46):
HDAC6 Mical Marf Amph rhea Acsl Gmap PGRP-LC gzl Apoltp Indy ACC Lpin Gpdh1 Tango1 AdamTS-A Pkg21D eas IP3K2 Irk1 fbl foxo Idh Lsd-2 tud
mxt bgm Dys par-1 cnc Sesn mino for Plp Pld whd Lk6 Dif Wdr62 WASp CG6178 jvl wdp if LpR1 Rim2
